Organism: Mus musculus
Source: miEAA, GO Annotations indirect mature

microRNAs (17):
- mmu-miR-33-5p
- mmu-miR-200c-3p
- mmu-miR-297a-5p
- mmu-miR-16-5p
- mmu-miR-5101
- mmu-miR-129-5p
- mmu-miR-125b-5p
- mmu-miR-138-5p
- mmu-miR-122-5p
- mmu-miR-709
- mmu-miR-20a-5p
- mmu-miR-196a-5p
- mmu-miR-340-5p
- mmu-let-7a-5p
- mmu-miR-200b-3p
- mmu-miR-223-3p
- mmu-miR-15a-5p

microRNA set: negative regulation by host of viral transcription (GO:0043922)
